Compound: Valacyclovir hydrochloride
Species: Homo sapiens
Database: DSigDB
Evidence: approved drug, PubChem bioassay activity

Targets (1):
- TDP1 (tyrosyl-DNA phosphodiesterase 1): Potency 1.2995 uM; Potency 1.636 uM; Potency 1.8837 uM; Potency 3.7586 uM
